trunk mesoderm (part 2 of 3)
Drosophila melanogaster, Alliance of Genome Resources curated wild-type expression

Region of mesoderm of that forms a layer interior to the ectoderm of the germ band (Campos-Ortega and Hartenstein, 1997). Following its invagination during ventral furrow formation in stages 6 and 7, it remains a coherent structure with no morphologically apparent subdivisions, apart from transient metamery during stage 9, until stage 11 (Campos-Ortega and Hartenstein, 1997). Its cells divide following invagination and it loses its epithelial integrity, forming a monolayer of cuboidal cells by stage 9 (Campos-Ortega and Hartenstein, 1997). A further division happens during stage 10 leading to two distinct layers by stage 11 (Campos-Ortega and Hartenstein, 1997).

Identifier: FBbt:00000128
Synonyms: mesoderm of the germ layer
Parent terms: is a developing embryonic structure; is a primordium; part of germ band; part of mesoderm
Child terms with annotated genes: somatic trunk mesoderm (75); visceral trunk mesoderm (132); cardiogenic mesoderm (71)

Genes expressed here, continued:
- slmb: (embryonic stage 7, RNA in situ); (embryonic stage 8, RNA in situ)
- CG1637: (embryonic stage 9, RNA in situ); (embryonic stage 8, RNA in situ); 2 more
- CG33502: (embryonic stage 12, RNA in situ); (embryonic stage 11, RNA in situ)
- FucTB: (embryonic stage 7, RNA in situ); (embryonic stage 8, RNA in situ); 2 more
- Pbgs: (embryonic stage 12, RNA in situ); (embryonic stage 11, RNA in situ)
- NaPi-III: (embryonic stage 7, RNA in situ); (embryonic stage 8, RNA in situ)
- CG1785: (embryonic stage 10, RNA in situ); (embryonic stage 12, RNA in situ); 4 more
- CG4036 (uncharacterized protein): (embryonic stage 8, RNA in situ); (embryonic stage 7, RNA in situ); 2 more
- Prosalpha3: (embryonic stage 10, RNA in situ); (embryonic stage 11, RNA in situ); 4 more
- SLIRP1: (embryonic stage 12, RNA in situ); (embryonic stage 11, RNA in situ)
- rump: (embryonic stage 11, RNA in situ); (embryonic stage 7, RNA in situ); 4 more
- phtm: (embryonic stage 7, RNA in situ); (embryonic stage 8, RNA in situ); 2 more
- Git: (embryonic stage 12, RNA in situ); (embryonic stage 11, RNA in situ)
- nero: (embryonic stage 11, RNA in situ); (embryonic stage 8, RNA in situ); 4 more
- CG14937: (embryonic stage 9, RNA in situ); (embryonic stage 8, RNA in situ); 2 more
- Vrp1: (embryonic stage 12, RNA in situ); (embryonic stage 9, RNA in situ); 2 more
- Sf3b6: (embryonic stage 10, RNA in situ); (embryonic stage 11, RNA in situ); 4 more
- brwl: (embryonic stage 8, RNA in situ); (embryonic stage 7, RNA in situ)
- CG8635: (embryonic stage 11, RNA in situ); (embryonic stage 12, RNA in situ)
- Mpcp2: (embryonic stage 11, RNA in situ); (embryonic stage 12, RNA in situ)
- mRpL39: (embryonic stage 9, RNA in situ); (embryonic stage 12, RNA in situ); 4 more
- Ibf1: (embryonic stage 12, RNA in situ); (embryonic stage 11, RNA in situ); 2 more
- sau: (embryonic stage 8, RNA in situ); (embryonic stage 7, RNA in situ)
- TH1: (embryonic stage 9, RNA in situ); (embryonic stage 12, RNA in situ); 2 more
- Gmppa: (embryonic stage 10, RNA in situ); (embryonic stage 9, RNA in situ)
- Pax: (embryonic stage 12, RNA in situ); (embryonic stage 11, RNA in situ)
- Tapdelta: (embryonic stage 11, RNA in situ); (embryonic stage 12, RNA in situ)
- prod: (embryonic stage 10, RNA in situ); (embryonic stage 9, RNA in situ)
- rept: (embryonic stage 10, RNA in situ); (embryonic stage 12, RNA in situ); 4 more
- CG33672: (embryonic stage 11, RNA in situ); (embryonic stage 12, RNA in situ)
- Delta: (embryonic stage 8, RNA in situ); (embryonic stage 11, RNA in situ); 2 more
- eIF4EHP: (embryonic stage 12, RNA in situ); (embryonic stage 11, RNA in situ)
- Chchd3: (embryonic stage 12, RNA in situ); (embryonic stage 10, RNA in situ); 2 more
- ND-24: (embryonic stage 8, RNA in situ); (embryonic stage 11, RNA in situ); 4 more
- Ubx: (embryonic stage 7, RNA in situ); (embryonic stage 8, RNA in situ); 4 more
- RnrL: (embryonic stage 9, RNA in situ); (embryonic stage 10, RNA in situ)
- CG18549: (embryonic stage 7, RNA in situ); (embryonic stage 9, RNA in situ); 2 more
- CG11980: (embryonic stage 12, RNA in situ); (embryonic stage 11, RNA in situ)
- CG12909: (embryonic stage 11, RNA in situ); (embryonic stage 7, RNA in situ); 4 more
- Sar1: (embryonic stage 12, RNA in situ); (embryonic stage 11, RNA in situ)
- Ilp4: (embryonic stage 10, RNA in situ); (embryonic stage 8, RNA in situ); 4 more
- Idgf2: (embryonic stage 10, RNA in situ); (embryonic stage 9, RNA in situ); 2 more
- Egfr: (embryonic stage 9, RNA in situ); (embryonic stage 12, RNA in situ); 2 more
- mod(mdg4): (embryonic stage 9, RNA in situ); (embryonic stage 12, RNA in situ); 4 more
- l(1)sc: (embryonic stage 10, RNA in situ); (embryonic stage 9, RNA in situ)
- porin: (embryonic stage 12, RNA in situ); (embryonic stage 8, RNA in situ); 4 more
- Ote: (embryonic stage 8, RNA in situ); (embryonic stage 9, RNA in situ); 2 more
- dlp: (embryonic stage 11, RNA in situ); (embryonic stage 10, RNA in situ); 2 more
- mRpL14: (embryonic stage 12, RNA in situ); (embryonic stage 9, RNA in situ); 2 more
- E(spl)mgamma-HLH: (embryonic stage 12, RNA in situ); (embryonic stage 11, RNA in situ)
- nSMase: (embryonic stage 8, RNA in situ); (embryonic stage 9, RNA in situ); 2 more
- CG18273: (embryonic stage 9, RNA in situ); (embryonic stage 11, RNA in situ); 4 more
- E(spl)mdelta-HLH: (embryonic stage 11, RNA in situ); (embryonic stage 12, RNA in situ)
- Prosalpha6: (embryonic stage 9, RNA in situ); (embryonic stage 10, RNA in situ)
- CG11837: (embryonic stage 11, RNA in situ); (embryonic stage 12, RNA in situ)
- mRpL12: (embryonic stage 12, RNA in situ); (embryonic stage 11, RNA in situ)
- Ctr9: (embryonic stage 10, RNA in situ); (embryonic stage 8, RNA in situ); 2 more
- htk: (embryonic stage 9, RNA in situ); (embryonic stage 10, RNA in situ); 4 more
- lin-28: (embryonic stage 11, RNA in situ); (embryonic stage 12, RNA in situ)
- ND-19: (embryonic stage 11, RNA in situ); (embryonic stage 12, RNA in situ)
- Sas10: (embryonic stage 11, RNA in situ); (embryonic stage 12, RNA in situ)
- ab: (embryonic stage 9, RNA in situ); (embryonic stage 10, RNA in situ)
- CG12288: (embryonic stage 9, RNA in situ); (embryonic stage 10, RNA in situ); 2 more
- Nup50: (embryonic stage 7, RNA in situ); (embryonic stage 8, RNA in situ); 4 more
- mir-8: (embryonic stage 12, RNA in situ) PMID:16330759; (embryonic stage 11, RNA in situ) PMID:16330759
- CG10053: (embryonic stage 10, RNA in situ); (embryonic stage 8, RNA in situ); 2 more
- CG11583: (embryonic stage 7, RNA in situ); (embryonic stage 9, RNA in situ); 4 more
- Arl6IP1: (embryonic stage 10, RNA in situ); (embryonic stage 7, RNA in situ); 2 more
- Swip-1: (embryonic stage 8, RNA in situ) PMID:21896648; (embryonic stage 9, RNA in situ); 8 more
- CG5033 (uncharacterized protein): (embryonic stage 8, RNA in situ); (embryonic stage 11, RNA in situ); 4 more
- Drat: (embryonic stage 12, RNA in situ); (embryonic stage 9, RNA in situ); 4 more
- hd (humpty dumpty): (embryonic stage 7, RNA in situ); (embryonic stage 8, RNA in situ)
- Tif-IA: (embryonic stage 12, RNA in situ); (embryonic stage 10, RNA in situ); 4 more
- feo: (embryonic stage 9, RNA in situ); (embryonic stage 12, RNA in situ); 4 more
- dind: (embryonic stage 10, RNA in situ); (embryonic stage 8, RNA in situ); 4 more
- CG10467: (embryonic stage 10, RNA in situ); (embryonic stage 8, RNA in situ); 2 more
- Hsp60A (Heat shock protein 60A): (embryonic stage 12, RNA in situ); (embryonic stage 11, RNA in situ)
- Phb1: (embryonic stage 11, RNA in situ); (embryonic stage 12, RNA in situ)
- CG12177: (embryonic stage 9, RNA in situ); (embryonic stage 10, RNA in situ); 4 more
- twi: (embryonic stage 12, RNA in situ); (embryonic stage 9, RNA in situ); 4 more
- l(1)G0004: (embryonic stage 10, RNA in situ); (embryonic stage 9, RNA in situ); 2 more
- Nplp2: (embryonic stage 7, RNA in situ); (embryonic stage 8, RNA in situ)
- mael (maelstrom): (embryonic stage 7, RNA in situ); (embryonic stage 9, RNA in situ); 2 more
- bap: (embryonic stage 7, RNA in situ); (embryonic stage 10, RNA in situ); 6 more
- Srp68: (embryonic stage 11, RNA in situ); (embryonic stage 12, RNA in situ)
- Ns3: (embryonic stage 12, RNA in situ); (embryonic stage 9, RNA in situ); 4 more
- Gs1: (embryonic stage 11, RNA in situ); (embryonic stage 12, RNA in situ)
- rngo: (embryonic stage 10, RNA in situ); (embryonic stage 9, RNA in situ); 2 more
- wcd: (embryonic stage 12, RNA in situ); (embryonic stage 7, RNA in situ); 4 more
- CG6028: (embryonic stage 12, RNA in situ); (embryonic stage 11, RNA in situ)
- Ip259: (embryonic stage 9, RNA in situ); (embryonic stage 8, RNA in situ); 4 more
- CG13850: (embryonic stage 12, RNA in situ); (embryonic stage 11, RNA in situ)
- CG17328: (embryonic stage 8, RNA in situ); (embryonic stage 7, RNA in situ); 2 more
- Dyro: (embryonic stage 8, RNA in situ); (embryonic stage 7, RNA in situ); 2 more
- Atet: (embryonic stage 9, RNA in situ); (embryonic stage 8, RNA in situ); 4 more
- CG8066: (embryonic stage 9, RNA in situ); (embryonic stage 8, RNA in situ); 2 more
- Elp2: (embryonic stage 11, RNA in situ); (embryonic stage 12, RNA in situ)
- bwa: (embryonic stage 11, RNA in situ); (embryonic stage 12, RNA in situ)
- Elp4: (embryonic stage 9, RNA in situ); (embryonic stage 10, RNA in situ)
- CG41099: (embryonic stage 8, RNA in situ); (embryonic stage 10, RNA in situ); 2 more
- NetA: (embryonic stage 10, RNA in situ); (embryonic stage 8, RNA in situ); 2 more
- beat-IIIc (beaten path IIIc): (embryonic stage 10, RNA in situ); (embryonic stage 12, RNA in situ); 2 more
- CG4627: (embryonic stage 8, RNA in situ); (embryonic stage 9, RNA in situ); 2 more
- Ttd14: (embryonic stage 11, RNA in situ); (embryonic stage 12, RNA in situ); 2 more
- PGS1: (embryonic stage 8, RNA in situ); (embryonic stage 7, RNA in situ)
- Not1: (embryonic stage 9, RNA in situ); (embryonic stage 10, RNA in situ); 4 more
- CG14805: (embryonic stage 12, RNA in situ); (embryonic stage 11, RNA in situ)
- Mcad: (embryonic stage 9, RNA in situ); (embryonic stage 10, RNA in situ)
- CG8478: (embryonic stage 7, RNA in situ); (embryonic stage 10, RNA in situ); 2 more
- Oatp33Eb (Organic anion transporting polypeptide 33Eb): (embryonic stage 12, RNA in situ); (embryonic stage 11, RNA in situ)
- CG9485: (embryonic stage 9, RNA in situ); (embryonic stage 12, RNA in situ); 4 more
- E(z): (embryonic stage 10, RNA in situ); (embryonic stage 12, RNA in situ); 2 more
- Pdcd4: (embryonic stage 8, RNA in situ); (embryonic stage 7, RNA in situ); 2 more
- CG7379: (embryonic stage 9, RNA in situ); (embryonic stage 10, RNA in situ)
- ZAP3: (embryonic stage 7, RNA in situ); (embryonic stage 9, RNA in situ); 2 more
- CycE: (embryonic stage 9, RNA in situ); (embryonic stage 8, RNA in situ); 2 more
- Rbp1: (embryonic stage 12, RNA in situ); (embryonic stage 8, RNA in situ); 4 more
- Abd-B: (embryonic stage 10, RNA in situ); (embryonic stage 8, RNA in situ); 2 more
- ttm50: (embryonic stage 12, RNA in situ); (embryonic stage 11, RNA in situ)
- meso18E: (embryonic stage 9, RNA in situ); (embryonic stage 10, RNA in situ)
- lmd: (embryonic stage 8, RNA in situ); (embryonic stage 7, RNA in situ); 2 more
- mAcon1: (embryonic stage 8, RNA in situ); (embryonic stage 7, RNA in situ); 2 more
- ATP6AP2: (embryonic stage 8, RNA in situ); (embryonic stage 10, RNA in situ); 4 more
- CG1416: (embryonic stage 11, RNA in situ); (embryonic stage 12, RNA in situ)
- tin: (embryonic stage 7, immunohistochemistry) PMID:9362473; (embryonic stage 10, RNA in situ); 11 more
- spoon: (embryonic stage 8, RNA in situ); (embryonic stage 7, RNA in situ); 4 more
- Gbs-70E: (embryonic stage 10, RNA in situ); (embryonic stage 9, RNA in situ)
- Map205: (embryonic stage 12, RNA in situ); (embryonic stage 9, RNA in situ); 2 more
- bib: (embryonic stage 11, RNA in situ); (embryonic stage 12, RNA in situ)
- Nap1: (embryonic stage 8, RNA in situ); (embryonic stage 9, RNA in situ); 4 more
- Dph1: (embryonic stage 11, RNA in situ); (embryonic stage 7, RNA in situ); 4 more
- Lon: (embryonic stage 11, RNA in situ); (embryonic stage 12, RNA in situ)
- mRpL45: (embryonic stage 10, RNA in situ); (embryonic stage 9, RNA in situ)
- CG5641: (embryonic stage 10, RNA in situ); (embryonic stage 12, RNA in situ); 2 more
- Fer2LCH (Ferritin 2 light chain homologue): (embryonic stage 10, RNA in situ); (embryonic stage 9, RNA in situ)
- CG3430: (embryonic stage 7, RNA in situ); (embryonic stage 9, RNA in situ); 2 more
- CG8230: (embryonic stage 8, RNA in situ); (embryonic stage 10, RNA in situ); 2 more
- CG3008: (embryonic stage 12, RNA in situ); (embryonic stage 11, RNA in situ); 2 more
- CSN6 (COP9 signalosome subunit 6): (embryonic stage 10, RNA in situ); (embryonic stage 7, RNA in situ); 2 more
- CG1622 (uncharacterized protein): (embryonic stage 10, RNA in situ); (embryonic stage 9, RNA in situ); 2 more
- sals: (embryonic stage 12, RNA in situ); (embryonic stage 11, RNA in situ)
- Dp: (embryonic stage 8, RNA in situ); (embryonic stage 9, RNA in situ); 4 more
- ThrRS: (embryonic stage 8, RNA in situ); (embryonic stage 12, RNA in situ); 4 more
- CG16753 (uncharacterized protein): (embryonic stage 7, RNA in situ); (embryonic stage 9, RNA in situ); 2 more
- CG4882: (embryonic stage 12, RNA in situ); (embryonic stage 11, RNA in situ)
- CG6983: (embryonic stage 8, RNA in situ); (embryonic stage 7, RNA in situ)
- nop5: (embryonic stage 8, RNA in situ); (embryonic stage 10, RNA in situ); 4 more
- CG11417: (embryonic stage 10, RNA in situ); (embryonic stage 9, RNA in situ); 2 more
- CG8531: (embryonic stage 9, RNA in situ); (embryonic stage 7, RNA in situ); 4 more
- eIF2γ: (embryonic stage 9, RNA in situ); (embryonic stage 12, RNA in situ); 4 more
- CG9953: (embryonic stage 7, RNA in situ); (embryonic stage 9, RNA in situ); 2 more
- IleRS: (embryonic stage 7, RNA in situ); (embryonic stage 11, RNA in situ); 4 more
- ApepP: (embryonic stage 8, RNA in situ); (embryonic stage 10, RNA in situ); 2 more
- Xbp1: (embryonic stage 12, RNA in situ); (embryonic stage 11, RNA in situ)
- CG17780: (embryonic stage 10, RNA in situ); (embryonic stage 9, RNA in situ)
- Rtel1: (embryonic stage 11, RNA in situ); (embryonic stage 12, RNA in situ); 2 more
- CG3719: (embryonic stage 10, RNA in situ); (embryonic stage 8, RNA in situ); 4 more
- CG8229: (embryonic stage 12, RNA in situ); (embryonic stage 11, RNA in situ)
- eya: (embryonic stage 10, RNA in situ); (embryonic stage 8, in situ reporter) PMID:19217429; 6 more
- pnt (pointed): (embryonic stage 11, RNA in situ); (embryonic stage 10, RNA in situ); 2 more
- en: (embryonic stage 9, RNA in situ); (embryonic stage 10, RNA in situ); 2 more
- Lime: (embryonic stage 9, RNA in situ); (embryonic stage 11, RNA in situ); 2 more
- ND-15: (embryonic stage 12, RNA in situ); (embryonic stage 7, RNA in situ); 4 more
- bnb: (embryonic stage 7, RNA in situ); (embryonic stage 8, RNA in situ)
- GlyRS: (embryonic stage 12, RNA in situ); (embryonic stage 11, RNA in situ)
- CG32428: (embryonic stage 11, RNA in situ); (embryonic stage 12, RNA in situ)
- Galphas: (embryonic stage 11, RNA in situ); (embryonic stage 12, RNA in situ)
- Cdep (Chondrocyte-derived ezrin-like domain containing protein): (embryonic stage 11, RNA in situ); (embryonic stage 12, RNA in situ)
- Mdr49: (embryonic stage 8, RNA in situ); (embryonic stage 10, RNA in situ); 2 more
- CCT5: (embryonic stage 10, RNA in situ); (embryonic stage 12, RNA in situ); 2 more
- LSm3: (embryonic stage 10, RNA in situ); (embryonic stage 11, RNA in situ); 4 more
- Elp1: (embryonic stage 7, RNA in situ); (embryonic stage 8, RNA in situ); 4 more
- Tsp: (embryonic stage 7, RNA in situ); (embryonic stage 8, RNA in situ); 2 more
- Pdp: (embryonic stage 11, RNA in situ); (embryonic stage 12, RNA in situ)
- c12.1: (embryonic stage 7, RNA in situ); (embryonic stage 12, RNA in situ); 4 more
- HLH54F: (embryonic stage 12, RNA in situ); (embryonic stage 8, RNA in situ); 4 more
- Tim9a (Tim9a): (embryonic stage 10, RNA in situ); (embryonic stage 8, RNA in situ); 4 more
- Zfrp8 (Zinc finger protein RP-8): (embryonic stage 9, RNA in situ); (embryonic stage 8, RNA in situ); 2 more
- Prx5: (embryonic stage 11, RNA in situ); (embryonic stage 8, RNA in situ); 4 more
- Hsdl2: (embryonic stage 11, RNA in situ); (embryonic stage 9, RNA in situ); 4 more
- eIF6: (embryonic stage 11, RNA in situ); (embryonic stage 12, RNA in situ)
- gem: (embryonic stage 9, RNA in situ); (embryonic stage 11, RNA in situ); 4 more
- CG7071: (embryonic stage 8, RNA in situ); (embryonic stage 9, RNA in situ); 4 more
- CG6724: (embryonic stage 11, RNA in situ); (embryonic stage 10, RNA in situ); 2 more
- CG9143: (embryonic stage 7, RNA in situ); (embryonic stage 8, RNA in situ)
- Socs36E: (embryonic stage 8, RNA in situ); (embryonic stage 9, RNA in situ); 2 more
- Nsun5: (embryonic stage 7, RNA in situ); (embryonic stage 8, RNA in situ); 4 more
- MICAL-like: (embryonic stage 12, RNA in situ); (embryonic stage 11, RNA in situ)
- CG5854: (embryonic stage 7, RNA in situ); (embryonic stage 8, RNA in situ)
- CG34376: (embryonic stage 8, RNA in situ); (embryonic stage 9, RNA in situ); 2 more
- clu: (embryonic stage 9, RNA in situ); (embryonic stage 12, RNA in situ); 2 more
- CG1074: (embryonic stage 11, RNA in situ); (embryonic stage 12, RNA in situ)
- pod1: (embryonic stage 8, RNA in situ); (embryonic stage 9, RNA in situ); 4 more
- E2f2: (embryonic stage 10, RNA in situ); (embryonic stage 8, RNA in situ); 4 more
- flfl: (embryonic stage 8, RNA in situ); (embryonic stage 10, RNA in situ); 2 more
- CG15731: (embryonic stage 8, RNA in situ); (embryonic stage 7, RNA in situ)
- p47 (p47): (embryonic stage 12, RNA in situ); (embryonic stage 11, RNA in situ); 4 more
- CG5645: (embryonic stage 11, RNA in situ); (embryonic stage 12, RNA in situ)
- Sms: (embryonic stage 12, RNA in situ); (embryonic stage 11, RNA in situ)
- CG17768: (embryonic stage 10, RNA in situ); (embryonic stage 9, RNA in situ)
- p130CAS: (embryonic stage 9, RNA in situ); (embryonic stage 10, RNA in situ); 2 more
- bin3 (bicoid-interacting protein 3): (embryonic stage 9, RNA in situ); (embryonic stage 8, RNA in situ); 4 more
- AIMP1: (embryonic stage 11, RNA in situ); (embryonic stage 12, RNA in situ)
- MED17: (embryonic stage 10, RNA in situ); (embryonic stage 9, RNA in situ); 2 more
- Rbf: (embryonic stage 9, RNA in situ); (embryonic stage 10, RNA in situ); 2 more
- CG13887: (embryonic stage 10, RNA in situ); (embryonic stage 9, RNA in situ)
- Usp5: (embryonic stage 7, RNA in situ); (embryonic stage 9, RNA in situ); 2 more
- mib2: (embryonic stage 8, RNA in situ); (embryonic stage 7, RNA in situ); 2 more
- pyd (polychaetoid): (embryonic stage 8, RNA in situ); (embryonic stage 10, RNA in situ); 4 more
- CG13667: (embryonic stage 10, RNA in situ); (embryonic stage 7, RNA in situ); 2 more
- POSH (Plenty of SH3s): (embryonic stage 11, RNA in situ); (embryonic stage 12, RNA in situ)
- Cam: (embryonic stage 10, RNA in situ); (embryonic stage 9, RNA in situ)
- Tom20: (embryonic stage 11, RNA in situ); (embryonic stage 9, RNA in situ); 2 more
- sn (singed): (embryonic stage 11, RNA in situ); (embryonic stage 7, RNA in situ); 4 more
- ArgRS: (embryonic stage 12, RNA in situ); (embryonic stage 11, RNA in situ)
- ref(2)P: (embryonic stage 9, RNA in situ); (embryonic stage 10, RNA in situ)
- chrb (charybde): (embryonic stage 8, RNA in situ); (embryonic stage 9, RNA in situ); 4 more
- slim: (embryonic stage 8, RNA in situ); (embryonic stage 10, RNA in situ); 4 more
- atos: (embryonic stage 12, RNA in situ); (embryonic stage 7, RNA in situ); 4 more
- PolE4: (embryonic stage 10, RNA in situ); (embryonic stage 11, RNA in situ); 4 more
- Ccdc85: (embryonic stage 7, RNA in situ); (embryonic stage 8, RNA in situ)
- SERCA: (embryonic stage 11, RNA in situ); (embryonic stage 9, RNA in situ); 2 more
- milt: (embryonic stage 10, RNA in situ); (embryonic stage 9, RNA in situ); 2 more
- CCT2: (embryonic stage 11, RNA in situ); (embryonic stage 12, RNA in situ)
- CG4338: (embryonic stage 9, RNA in situ); (embryonic stage 11, RNA in situ); 4 more
- MESR3: (embryonic stage 12, RNA in situ); (embryonic stage 11, RNA in situ)
- CG10462: (embryonic stage 11, RNA in situ); (embryonic stage 12, RNA in situ)
- Atxn7: (embryonic stage 10, RNA in situ); (embryonic stage 8, RNA in situ); 2 more
- Prosbeta6: (embryonic stage 8, RNA in situ); (embryonic stage 7, RNA in situ)
- how (held out wings): (embryonic stage 10, RNA in situ); (embryonic stage 7, RNA in situ); 4 more
- RpL13A: (embryonic stage 12, RNA in situ); (embryonic stage 10, RNA in situ); 4 more
- CCT1: (embryonic stage 12, RNA in situ); (embryonic stage 11, RNA in situ)
- EloA (Elongin A): (embryonic stage 8, RNA in situ); (embryonic stage 7, RNA in situ)
- wls: (embryonic stage 10, RNA in situ); (embryonic stage 11, RNA in situ); 4 more
- Fkbp39: (embryonic stage 8, RNA in situ); (embryonic stage 10, RNA in situ); 4 more
- CG8461: (embryonic stage 12, RNA in situ); (embryonic stage 11, RNA in situ)
- FoxL1: (embryonic stage 8, RNA in situ); (embryonic stage 9, RNA in situ); 2 more
- MsrA (Methionine sulfoxide reductase A): (embryonic stage 7, RNA in situ); (embryonic stage 8, RNA in situ)
- Poxm: (embryonic stage 11, RNA in situ); (embryonic stage 12, RNA in situ)
- schlank: (embryonic stage 12, RNA in situ); (embryonic stage 9, RNA in situ); 4 more
- eIF3b (eukaryotic translation initiation factor 3 subunit b): (embryonic stage 8, RNA in situ); (embryonic stage 9, RNA in situ); 4 more
- scramb2: (embryonic stage 11, RNA in situ); (embryonic stage 10, RNA in situ); 2 more
- mtd: (embryonic stage 9, RNA in situ); (embryonic stage 8, RNA in situ); 2 more
- Ctps: (embryonic stage 9, RNA in situ); (embryonic stage 7, RNA in situ); 2 more
- BNIP3: (embryonic stage 10, RNA in situ); (embryonic stage 8, RNA in situ); 2 more
- e(y)3: (embryonic stage 12, RNA in situ); (embryonic stage 8, RNA in situ); 2 more
- mRpL46 (mitochondrial ribosomal protein L46): (embryonic stage 12, RNA in situ); (embryonic stage 11, RNA in situ)
- CG3847: (embryonic stage 10, RNA in situ); (embryonic stage 7, RNA in situ); 2 more
- hyx: (embryonic stage 8, RNA in situ); (embryonic stage 12, RNA in situ); 4 more
- MFS3: (embryonic stage 12, RNA in situ); (embryonic stage 11, RNA in situ)
- Surf4: (embryonic stage 11, RNA in situ); (embryonic stage 10, RNA in situ); 2 more
- mew: (embryonic stage 11, RNA in situ); (embryonic stage 12, RNA in situ)
- Nek2: (embryonic stage 10, RNA in situ); (embryonic stage 9, RNA in situ)
- tex: (embryonic stage 9, RNA in situ); (embryonic stage 8, RNA in situ); 2 more
- BI-1 (Bax Inhibitor-1): (embryonic stage 7, RNA in situ); (embryonic stage 8, RNA in situ)
- Sec13: (embryonic stage 7, RNA in situ); (embryonic stage 10, RNA in situ); 2 more
- Sec23 (Secretory 23): (embryonic stage 11, RNA in situ); (embryonic stage 12, RNA in situ)
- rib: (embryonic stage 12, RNA in situ); (embryonic stage 9, RNA in situ); 2 more
- Rac2: (embryonic stage 9, RNA in situ); (embryonic stage 10, RNA in situ); 2 more
- CG5886: (embryonic stage 12, RNA in situ); (embryonic stage 11, RNA in situ)
- maf-S: (embryonic stage 10, RNA in situ); (embryonic stage 9, RNA in situ)
- Hsc70-5: (embryonic stage 12, RNA in situ); (embryonic stage 11, RNA in situ)
- CG31365: (embryonic stage 10, RNA in situ); (embryonic stage 8, RNA in situ); 2 more
- hang: (embryonic stage 7, RNA in situ); (embryonic stage 10, RNA in situ); 2 more
- Su(P): (embryonic stage 12, RNA in situ); (embryonic stage 11, RNA in situ)
- Acf: (embryonic stage 10, RNA in situ); (embryonic stage 8, RNA in situ); 2 more
- CG15717: (embryonic stage 11, RNA in situ); (embryonic stage 12, RNA in situ)
- kn: (embryonic stage 11, RNA in situ); (embryonic stage 12, RNA in situ); 2 more
- Lmx1a: (embryonic stage 9, RNA in situ); (embryonic stage 10, RNA in situ)
- CG8545 (uncharacterized protein): (embryonic stage 9, RNA in situ); (embryonic stage 11, RNA in situ); 4 more
- Adf1: (embryonic stage 9, RNA in situ); (embryonic stage 11, RNA in situ); 4 more
- CG1529: (embryonic stage 11, RNA in situ); (embryonic stage 9, RNA in situ); 2 more
- coro: (embryonic stage 8, RNA in situ); (embryonic stage 10, RNA in situ); 2 more
- Diap1 (Death-associated inhibitor of apoptosis 1): (embryonic stage 11, RNA in situ); (embryonic stage 12, RNA in situ); 2 more
- Trmt6: (embryonic stage 10, RNA in situ); (embryonic stage 12, RNA in situ); 2 more
- CG1542 (uncharacterized protein): (embryonic stage 8, RNA in situ); (embryonic stage 7, RNA in situ); 4 more
- sle (slender lobes): (embryonic stage 12, RNA in situ); (embryonic stage 11, RNA in situ); 2 more
- Smyd4-2: (embryonic stage 10, RNA in situ); (embryonic stage 9, RNA in situ)
- La: (embryonic stage 9, RNA in situ); (embryonic stage 10, RNA in situ); 4 more
- nod: (embryonic stage 8, RNA in situ); (embryonic stage 9, RNA in situ); 2 more
- bgm: (embryonic stage 9, RNA in situ); (embryonic stage 8, RNA in situ); 2 more
- Opbp: (embryonic stage 12, RNA in situ); (embryonic stage 11, RNA in situ)
- Mes2: (embryonic stage 12, RNA in situ); (embryonic stage 7, immunohistochemistry) PMID:17029287; 11 more
- zld: (embryonic stage 12, RNA in situ); (embryonic stage 11, RNA in situ)
- CG8173: (embryonic stage 11, RNA in situ); (embryonic stage 12, RNA in situ)
- cyp33: (embryonic stage 8, RNA in situ); (embryonic stage 10, RNA in situ); 4 more
- caup: (embryonic stage 11, immunohistochemistry) PMID:21811416
- Sf3b3: (embryonic stage 12, RNA in situ); (embryonic stage 11, RNA in situ); 2 more
- Mef2: (embryonic stage 7, RNA in situ); (embryonic stage 9, RNA in situ); 4 more
- NSD: (embryonic stage 9, RNA in situ); (embryonic stage 8, RNA in situ); 2 more
- Gyg: (embryonic stage 7, RNA in situ); (embryonic stage 8, RNA in situ); 2 more
- CG4452: (embryonic stage 12, RNA in situ); (embryonic stage 11, RNA in situ)
- l(3)05822: (embryonic stage 8, RNA in situ); (embryonic stage 7, RNA in situ)
- CG7519: (embryonic stage 11, RNA in situ); (embryonic stage 12, RNA in situ)
- cav: (embryonic stage 8, RNA in situ); (embryonic stage 9, RNA in situ); 2 more
- Afg3l2: (embryonic stage 10, RNA in situ); (embryonic stage 7, RNA in situ); 4 more
- Rif1: (embryonic stage 7, RNA in situ); (embryonic stage 8, RNA in situ); 2 more
- Bin1: (embryonic stage 10, RNA in situ); (embryonic stage 9, RNA in situ); 2 more
- Tbcb: (embryonic stage 8, RNA in situ); (embryonic stage 7, RNA in situ)
- mRpS5: (embryonic stage 12, RNA in situ); (embryonic stage 11, RNA in situ)
- CG2493 (uncharacterized protein): (embryonic stage 12, RNA in situ); (embryonic stage 11, RNA in situ)
- loqs: (embryonic stage 11, RNA in situ); (embryonic stage 12, RNA in situ)
- Prp16: (embryonic stage 9, RNA in situ); (embryonic stage 12, RNA in situ); 4 more
- CG32409: (embryonic stage 9, RNA in situ); (embryonic stage 8, RNA in situ); 4 more
- EloB: (embryonic stage 10, RNA in situ); (embryonic stage 7, RNA in situ); 4 more
- CG11791: (embryonic stage 7, RNA in situ); (embryonic stage 8, RNA in situ); 2 more
- chn: (embryonic stage 8, RNA in situ); (embryonic stage 12, RNA in situ); 4 more
- Dcp-1: (embryonic stage 7, RNA in situ); (embryonic stage 8, RNA in situ)
- Uev1A: (embryonic stage 7, RNA in situ); (embryonic stage 8, RNA in situ)
- CG7987 (uncharacterized protein): (embryonic stage 10, RNA in situ); (embryonic stage 11, RNA in situ); 4 more
- scf: (embryonic stage 12, RNA in situ); (embryonic stage 9, RNA in situ); 4 more
- CG4440: (embryonic stage 10, RNA in situ); (embryonic stage 9, RNA in situ)
- papi: (embryonic stage 11, RNA in situ); (embryonic stage 12, RNA in situ)
- mRpL37: (embryonic stage 11, RNA in situ); (embryonic stage 8, RNA in situ); 4 more
- l(2)05287: (embryonic stage 9, RNA in situ); (embryonic stage 8, RNA in situ); 2 more
- kuk: (embryonic stage 7, RNA in situ); (embryonic stage 9, RNA in situ); 2 more
- Taf13: (embryonic stage 9, RNA in situ); (embryonic stage 8, RNA in situ); 2 more
- UQCR-C2: (embryonic stage 12, RNA in situ); (embryonic stage 11, RNA in situ)
- kni: (embryonic stage 8, RNA in situ); (embryonic stage 7, RNA in situ)
- ebd1: (embryonic stage 9, RNA in situ); (embryonic stage 10, RNA in situ); 2 more
- drl: (embryonic stage 10, RNA in situ); (embryonic stage 9, RNA in situ)
- mRpL2: (embryonic stage 10, RNA in situ); (embryonic stage 11, RNA in situ); 4 more
- TfIIFalpha: (embryonic stage 8, RNA in situ); (embryonic stage 7, RNA in situ); 2 more
- CG3420: (embryonic stage 11, RNA in situ); (embryonic stage 12, RNA in situ)
- l(2)k09913: (embryonic stage 7, RNA in situ); (embryonic stage 8, RNA in situ); 2 more
- CG11123: (embryonic stage 12, RNA in situ); (embryonic stage 9, RNA in situ); 4 more
- CG2147 (uncharacterized protein): (embryonic stage 12, RNA in situ); (embryonic stage 11, RNA in situ)
- Slbp: (embryonic stage 8, RNA in situ); (embryonic stage 10, RNA in situ); 2 more
- Egm: (embryonic stage 8, RNA in situ); (embryonic stage 7, RNA in situ); 4 more
- CG13551: (embryonic stage 11, RNA in situ); (embryonic stage 12, RNA in situ)
- l(2)37Bb: (embryonic stage 11, RNA in situ); (embryonic stage 12, RNA in situ)
- l(2)34Fd (lethal (2) 34Fd): (embryonic stage 9, RNA in situ); (embryonic stage 10, RNA in situ); 4 more
- alphaCOP: (embryonic stage 10, RNA in situ); (embryonic stage 8, RNA in situ); 2 more
